Organism: Danio rerio
Source: Alliance of Genome Resources curated wild-type expression
Aspect: zebrafish anatomy

Genes expressed here (2):
- cldnk (claudin k): (Larval:Protruding-mouth, RNA in situ) PMID:22020875
- cadm3 (cell adhesion molecule 3): (Hatching:Long-pec, immunohistochemistry) PMID:21456004; (Pharyngula:Prim-5, immunohistochemistry) PMID:21456004

Structure: dorsal longitudinal fasciculus
Identifier: ZFA:0005266
Parent terms: is a brainstem and spinal white matter
